# ZNF579 (zinc finger protein 579)

Organism: Homo sapiens
Source: DoRothEA, low-confidence levels D and E
Confidence scale: A (highest, curated) to E (lowest, predicted from motifs or co-expression)

Confidence E, positive mode of regulation (359):
ANAPC11, PWWP2B, PNPLA2, RHOG, CCDC120, POLR2H, FAM234A, ENDOG, RPL8, CTU1, ZBTB45, ZNHIT2, FBXO46, MEX3D, BAX, TSR3, RP9, ENKD1, PPP1R16A, COMMD5, MAP3K11, E4F1, PGLS, TRAPPC5, PRR14,
DAPK3, MARCHF9, CLPP, ELOF1, C15orf61, ADAT3, ZNF282, REXO1, NT5C3B, SSNA1, MRGBP, GNB2, UQCC3, POP7, RPL18A, RPP21, PPP1R35, DPM3, NT5C, MBNL3, NR2F6, SLC52A2, FIZ1, MCRIP1, ZNF219,
ZNF316, SH2B2, GTPBP6, VPS4A, PLEKHJ1, PPP4C, MRPS2, TFPT, CARD19, KRABD3, UBE2J2, TIGD5, ZNF787, TMEM115, OXLD1, TMUB1, APBA3, TMEM160, INTS15, SPINDOC, PIAS4, RAB11B, RPS19, FADD, NELFA,
ANKRD9, MARK4, EIF3G, BCL2L12, FBXW5, TGFBR3L, TSSC4, RNH1, TCEA2, FBXL6, TPGS1, DVL1, RBM10, MRPS26, NUBP2, THAP7, MIB2, JOSD2, ZNF205, PCGF1, ZNF414, PQBP1, FKBP2, LRP3, COMTD1,
MOGS, ZNF358, GSTP1, ZNF524, ATN1, TUSC2, RNPS1, ZNF48, FAM89B, BICRA, MCRIP2, CYBA, TELO2, CST3, UCN, INAFM1, CDC42EP5, BSG, CD2BP2, ZDHHC8, USF2, ESS2, SCAND1, MYDGF, ARMC5,
ZNF580, SLC39A3, TMEM259, ATP5F1D, YDJC, C8orf82, SF3A2, PGAP6, ZBTB7A, CUEDC2, SPATA2L, LZTS2, BAG6, PTDSS2, EPN1, NOP53, SLC25A1, FPGS, ELOB, ZNRD2, TRABD, CLTA, MALSU1, METRN, CCDC85B,
RNF126, RPS19BP1, ANTKMT, LIN37, CSNK1G2, TMEM238, LONP1, UBE2M, RPL13, ATP6V0B, MBOAT7, REX1BD, ZNF768, MAD2L2, CENPB, GNA11, H2AX, HRAS, CITED4, TMEM121, XAB2, MEN1, CCDC106, NAT14, SDHAF1,
FBRSL1, TSEN34, MRPL41, SLC66A2, STK11, GFER, MPG, RABL6, SGTA, TRIM28, NDUFB11, B3GAT3, CDC34, KXD1, JUND, CLTB, NICOL1, RPS28, ZNF865, WIZ, SNAPC2, ECI1, DXO, SLX9, E2F4,
ZNF628, KLC2, UBTD1, FBXL12, SLC66A1, TMEM147, ABHD17A, IDUA, SELENOH, RCE1, MBNL1, NCBP2AS2, MRPL28, IRF2BP1, THAP4, EEF1D, GMCL1, ZNF444, SLC4A2, GMEB2, HOMER3, CLASRP, STRN4, TRIM11, FAM174C,
UBALD1, UBE2S, MZT2A, C1orf122, SCRIB, NSUN5, LTBP3, WDR24, HAGHL, MRPL2, RHOT2, SIRT7, MLLT1, BTBD2, ZNF771, TRADD, POLRMT, ZBTB17, RING1, MACROD1, JTB, UCK1, MIF, FAAP20, PCSK1N,
PLPPR2, MAP2K2, TMEM150A, TBKBP1, ZNF672, PPP1R37, P3H1, DPP7, HMG20B, WFIKKN1, ABHD8, INTS11, CBX4, NUDT22, ELP5, GADD45GIP1, FOXP4, CACTIN, NDUFA11, PUSL1, RTL8A, TP53I13, ZNF428, ASPSCR1, PEX14,
TMEM161A, SDF2L1, TSC22D4, TRIR, PHF1, FBXL15, CAPN15, FBRS, BCKDK, OTUB1, MCAT, TPRA1, MZT2B, HSPBP1, CHCHD10, GPSM1, EVA1B, TIMM50, SIPA1, MAP1LC3A, NOSIP, MMP24OS, POLR2I, ARL8A, FTH1,
FEM1A, MRPS34, ST6GALNAC4, SCAF1, SIRT6, STUB1, FXR2, EBF4, EXOSC4, BCAR1, MYPOP, MIER2, EMC6, MGAT4B, BLOC1S4, MAZ, NME3, ZNF688, MIIP, SCARF2, MAP1S, ZNF746, ATF4, CYBC1, MRPL57,
MGRN1, GEMIN7, POLR1H, RBM42, ZNF581, TIMM17B, RPS2, HSF1, ZNF467, SDF4, IER5L, MRPL23, ZNF408, DOHH, LRWD1, SSBP4, C19orf25, SCX, REPIN1, RNF25, DLGAP3, METTL26, TOR4A, ATG4D, PRR7,
ZFPM1, RPS15, NSMF, ZC3H3, CIAO2B, SNRPA, TBC1D10B, NDUFS8, AURKAIP1
